# Rickets

Organism: Homo sapiens
Source: Comparative Toxicogenomics Database

Marker or mechanism genes (4):
- CYP27B1 (cytochrome P450 family 27 subfamily B member 1): PMID 16494812
- PTH (parathyroid hormone): PMID 10375030
- PTH1R (parathyroid hormone 1 receptor): PMID 10375030
- VDR (vitamin D receptor): PMID 1338926, 17451081, 22466564

Identifier: MESH:D012279
